# chr5 13611798 13622838

Organism: Arabidopsis thaliana
Source: miEAA, miRBase Cluster precursor

microRNAs (2):
ath-MIR2937, ath-MIR396b
